Organism: Mus musculus
Source: miEAA, miRTarBase mature

microRNAs (1):
mmu-miR-26a-5p

microRNA set: Dmxl1
